miR-758-3p
Mus musculus, TargetScan Mouse

Method: predicted from conserved seed matches in 3' UTRs; 8mer sites are usually the strongest, then 7mer-m8 and 7mer-A1

Predicted targets whose best site is 7mer-1a (81):
Dstn, Map3k12, Spry1, Fbxl17, Xylt1, Bivm, Hic2, Bambi, Surf2, Tom1l1, Trip11, B3gnt9, Adam23, Csnk1a1, Atp6v1d, Ank2, Acaca, Mtf2, Ppp2r2c, Gpr17, Camk1d, Tomm6, Adamts5, Khsrp, Hacd4,
Zfp609, 5830462I19Rik, Usp15, Nubpl, Erc1, Pepd, Zfp507, Ythdf2, Add1, Eea1, Abhd10, Rbm15b, Olfml1, Mrps10, Rwdd4a, Wwc2, Hspa4l, Tspoap1, Asxl2, Ddx5, Nfe2, Dusp1, Dsg1c, Nsun3, Wdr41,
Ddx31, Cdk1, Slc16a3, Nek4, Trub1, Cux1, Tmem9b, Csnk1g1, Snx11, Col4a4, Adrb2, Ankrd13c, Notch2, Zc3h14, Cenpo, Slc2a12, Nsa2, Foxa1, Gstz1, Plppr1, Dmxl1, Zbtb20, Gnpnat1, Epn3, Cmpk1,
Zbtb37, Ppargc1b, Itm2b, Nampt, Tbx4, Hpd

Predicted targets whose best site is 7mer-m8 (62):
- Nt5c1a (5'-nucleotidase, cytosolic IA)
- Mycbp (MYC binding protein)
- Rap1b (RAS related protein 1b)
- Arhgap24 (Rho GTPase activating protein 24)
- Tsc22d2 (TSC22 domain family, member 2)
- Sv2c (synaptic vesicle glycoprotein 2c)
- Sntb2 (syntrophin, basic 2)
- Stx2 (syntaxin 2)
- 1700025G04Rik (RIKEN cDNA 1700025G04 gene)
- Ilk (integrin linked kinase)
- Hyal4 (hyaluronoglucosaminidase 4)
- Lurap1 (leucine rich adaptor protein 1)
- Rnf103 (ring finger protein 103)
- Dennd4b (DENN domain containing 4B)
- Pik3ca (phosphatidylinositol-4,5-bisphosphate 3-kinase catalytic subunit alpha)
- Ergic2 (ERGIC and golgi 2)
- Mcmbp (minichromosome maintenance complex binding protein)
- Sae1 (SUMO1 activating enzyme subunit 1)
- Cbx5 (chromobox 5)
- Synm (synemin, intermediate filament protein)
- Runx1t1 (RUNX1 translocation partner 1)
- Strn3 (striatin, calmodulin binding protein 3)
- Hnrnpu (heterogeneous nuclear ribonucleoprotein U)
- Kbtbd13 (kelch repeat and BTB (POZ) domain containing 13)
- Ptgr3 (prostaglandin reductase 3)
- Macir (macrophage immunometabolism regulator)
- Nfib (nuclear factor I/B)
- Ppp1r7 (protein phosphatase 1, regulatory subunit 7)
- Antxr2 (anthrax toxin receptor 2)
- Pnpt1 (polyribonucleotide nucleotidyltransferase 1)
- Nme1-nme2 (Nme1-Nme2 readthrough)
- Qrfp (pyroglutamylated RFamide peptide)
- Tax1bp1 (Tax1 (human T cell leukemia virus type I) binding protein 1)
- Vwc2l (von Willebrand factor C domain-containing protein 2-like)
- Eif1 (eukaryotic translation initiation factor 1)
- Kcna4 (potassium voltage-gated channel, shaker-related subfamily, member 4)
- Ndel1 (nudE neurodevelopment protein 1 like 1)
- Gm9966 (predicted gene 9966)
- Foxk2 (forkhead box K2)
- Ints2 (integrator complex subunit 2)
- Camk2n1 (calcium/calmodulin-dependent protein kinase II inhibitor 1)
- Vezf1 (vascular endothelial zinc finger 1)
- Tmem229b (transmembrane protein 229B)
- Ahcy (S-adenosylhomocysteine hydrolase)
- Mepe (matrix extracellular phosphoglycoprotein with ASARM motif (bone))
- Cnksr2 (connector enhancer of kinase suppressor of Ras 2)
- Trp53i11 (transformation related protein 53 inducible protein 11)
- Fbn1 (fibrillin 1)
- Nme2 (NME/NM23 nucleoside diphosphate kinase 2)
- Myh9 (myosin, heavy polypeptide 9, non-muscle)
- Bltp1 (bridge-like lipid transfer protein family member 1)
- Sh3bp5l (SH3 binding domain protein 5 like)
- Nphs2 (nephrosis 2, podocin)
- Irx2 (Iroquois homeobox 2)
- Bmp7 (bone morphogenetic protein 7)
- Mgat5 (mannoside acetylglucosaminyltransferase 5)
- Josd1 (Josephin domain containing 1)
- Mllt6 (myeloid/lymphoid or mixed-lineage leukemia; translocated to, 6)
- Nova1 (NOVA alternative splicing regulator 1)
- Crk (Crk proto-oncogene, adaptor protein)
- Bcl11b (B cell leukemia/lymphoma 11B)
- Mmp16 (matrix metallopeptidase 16)

Predicted targets whose best site is 8mer (115):
- 1110002L01Rik (RIKEN cDNA 1110002L01 gene)
- 1600012H06Rik (RIKEN cDNA 1600012H06 gene)
- 2310022B05Rik (RIKEN cDNA 2310022B05 gene)
- 9530068E07Rik (RIKEN cDNA 9530068E07 gene)
- Abca1 (ATP-binding cassette, sub-family A member 1)
- Alg11 (ALG11 alpha-1,2-mannosyltransferase)
- Amer2 (APC membrane recruitment 2)
- Bach2 (BTB and CNC homology, basic leucine zipper transcription factor 2)
- Bdp1 (B double prime 1, subunit of RNA polymerase III transcription initiation factor IIIB)
- Bicra (BRD4 interacting chromatin remodeling complex associated protein)
- C1galt1 (core 1 synthase, glycoprotein-N-acetylgalactosamine 3-beta-galactosyltransferase, 1)
- Ca12 (carbonic anhydrase 12)
- Cacng5 (calcium channel, voltage-dependent, gamma subunit 5)
- Camk4 (calcium/calmodulin-dependent protein kinase IV)
- Cep15 (centrosomal protein 15)
- Clmp (CXADR-like membrane protein)
- Cnnm4 (cyclin M4)
- Cpeb4 (cytoplasmic polyadenylation element binding protein 4)
- Cyp7b1 (cytochrome P450, family 7, subfamily b, polypeptide 1)
- Derl1 (Der1-like domain family, member 1)
- Dzip1 (DAZ interacting protein 1)
- Ednra (endothelin receptor type A)
- Elfn2 (leucine rich repeat and fibronectin type III, extracellular 2)
- Entpd7 (ectonucleoside triphosphate diphosphohydrolase 7)
- Fads6 (fatty acid desaturase domain family, member 6)
- Fam13a (family with sequence similarity 13, member A)
- Fbrsl1 (fibrosin-like 1)
- Fli1 (Fli1 proto-oncogene, ETS transcription factor)
- Fyttd1 (forty-two-three domain containing 1)
- Gad2 (glutamic acid decarboxylase 2)
- Gng5 (G protein subunit gamma 5)
- Gpx3 (glutathione peroxidase 3)
- Grem2 (gremlin 2, DAN family BMP antagonist)
- Hepacam2 (HEPACAM family member 2)
- Herc2 (HECT and RLD domain containing E3 ubiquitin protein ligase 2)
- Hipk3 (homeodomain interacting protein kinase 3)
- Hlf (HLF transcription factor, PAR bZIP family)
- Hook3 (hook microtubule tethering protein 3)
- Il23r (interleukin 23 receptor)
- Ildr2 (immunoglobulin-like domain containing receptor 2)
- Ino80d (INO80 complex subunit D)
- Itgb8 (integrin beta 8)
- Kank4 (KN motif and ankyrin repeat domains 4)
- Kcnh5 (potassium voltage-gated channel, subfamily H (eag-related), member 5)
- Kdm6a (lysine (K)-specific demethylase 6A)
- Kif16b (kinesin family member 16B)
- Kif7 (kinesin family member 7)
- Klf4 (Kruppel-like transcription factor 4 (gut))
- Lcor (ligand dependent nuclear receptor corepressor)
- Lin7a (lin-7 homolog A, crumbs cell polarity complex component)
- Lsm1 (LSM1 homolog, mRNA degradation associated)
- Lvrn (laeverin)
- Map2k1 (mitogen-activated protein kinase kinase 1)
- Marveld3 (MARVEL (membrane-associating) domain containing 3)
- Mcub (mitochondrial calcium uniporter dominant negative beta subunit)
- Meis2 (Meis homeobox 2)
- Mrpl15 (mitochondrial ribosomal protein L15)
- Myocd (myocardin)
- Ndufs4 (NADH:ubiquinone oxidoreductase core subunit S4)
- Ndufv3 (NADH:ubiquinone oxidoreductase core subunit V3)
- Nsun5 (NOL1/NOP2/Sun domain family, member 5)
- Ntm (neurotrimin)
- Or1n2 (olfactory receptor family 1 subfamily N member 2)
- Pdzd7 (PDZ domain containing 7)
- Pgrmc1 (progesterone receptor membrane component 1)
- Phka2 (phosphorylase kinase alpha 2)
- Pigu (phosphatidylinositol glycan anchor biosynthesis, class U)
- Plekhf1 (pleckstrin homology and FYVE domain containing 1)
- Pnpla8 (patatin-like phospholipase domain containing 8)
- Prkar2b (protein kinase, cAMP dependent regulatory, type II beta)
- Prrg4 (proline rich Gla (G-carboxyglutamic acid) 4 (transmembrane))
- Psme4 (proteasome (prosome, macropain) activator subunit 4)
- Ptch2 (patched 2)
- Ptprr (protein tyrosine phosphatase receptor type R)
- Pum2 (pumilio RNA-binding family member 2)
- Rad52 (RAD52 homolog, DNA repair protein)
- Rbm12 (RNA binding motif protein 12)
- Rgs7 (regulator of G protein signaling 7)
- Rhoq (ras homolog family member Q)
- Rnf150 (ring finger protein 150)
- Rufy2 (RUN and FYVE domain-containing 2)
- Septin8 (septin 8)
- Sh3bgrl2 (SH3 domain binding glutamic acid-rich protein like 2)
- Slc24a2 (solute carrier family 24 (sodium/potassium/calcium exchanger), member 2)
- Smarca5 (SNF2 related chromatin remodeling ATPase 5)
- Socs7 (suppressor of cytokine signaling 7)
- Spin1 (spindlin 1)
- Spry2 (sprouty RTK signaling antagonist 2)
- Spsb4 (splA/ryanodine receptor domain and SOCS box containing 4)
- Srsf4 (serine and arginine-rich splicing factor 4)
- St7l (suppression of tumorigenicity 7-like)
- Stk40 (serine/threonine kinase 40)
- Stxbp1 (syntaxin binding protein 1)
- Sun2 (Sad1 and UNC84 domain containing 2)
- Tfrc (transferrin receptor)
- Tle1 (transducin-like enhancer of split 1)
- Tmem132b (transmembrane protein 132B)
- Tmem212 (transmembrane protein 212)
- Tmem245 (transmembrane protein 245)
- U2surp (U2 snRNP-associated SURP domain containing)
- Ugt2b34 (UDP glucuronosyltransferase 2 family, polypeptide B34)
- Unc5d (unc-5 netrin receptor D)
- Usp38 (ubiquitin specific peptidase 38)
- Vmp1 (vacuole membrane protein 1)
- Xpo7 (exportin 7)
- Zbtb38 (zinc finger and BTB domain containing 38)
- Zbtb44 (zinc finger and BTB domain containing 44)
- Zbtb7a (zinc finger and BTB domain containing 7a)
- Zcchc9 (zinc finger, CCHC domain containing 9)
- Zdhhc15 (zinc finger, DHHC domain containing 15)
- Zdhhc21 (zinc finger, DHHC domain containing 21)
- Zfhx3 (zinc finger homeobox 3)
- Zfp618 (zinc finger protein 618)
- Zfpm2 (zinc finger protein, multitype 2)
- Zmat2 (zinc finger, matrin type 2)
